GO term: lipoprotein catabolic process
Species: Canis lupus familiaris
Database: Gene Ontology annotations
Description: The chemical reactions and pathways resulting in the breakdown of any conjugated, water-soluble protein in which the covalently attached nonprotein group consists of a lipid or lipids.
Identifier: GO:0042159
Synonyms: lipoprotein breakdown; lipoprotein catabolism; lipoprotein degradation
Parent terms: is a protein catabolic process; is a lipoprotein metabolic process
Aspect: biological process
Evidence codes: IBA biological aspect of ancestor

Genes annotated directly (1):
- APOC2 (apolipoprotein C2): involved in, IBA
